# GA10

Organism: Homo sapiens
Source: Harmonizome dataset CCLE Cell Line Gene Expression Profiles
Set type: cell line
Association: gene-cell line associations by differential expression of gene across cell lines
Measurement: gene expression by microarray

disease: Burkitts lymphoma (Cell Line Ontology, CLO_0003439)

High expression (699):
IGHV4-34, LYZL4, ST7-OT4, DKFZp451B082, TRAPPC2L, TNR, PCDHGC4, CIMIP4, RBMY3AP, MDS2, CYB5R5, SPEM2, SPEM1, LINC02907, LOC100506406, FANCA, UBE2NL, LOC339666, DEFB121, ZNF32-AS3, JARID2-AS1, CCDC88A, OR51I2, MAJIN, ACSF3,
TRAV10, PYHIN1, PYY2, PCDH11Y, IFNA21, HAUS8, GABRR3, LINC01565, GINS2, C15orf32, TSGA13, R3HDML, CARMIL2, HNRNPC, DEF8, DAZAP1, PPP1R2C, FCRLA, GON7, TRAV40, TBL1Y, ZNF385B, C9, ING5, GPR52,
LIFR-AS1, CLRN1-AS1, DDX28, LOC100505853, FOLR2, TAS2R50, MFNG, GRM6, OCLM, LOC100131496, CETN1, EPM2A, PLA2G2E, TDP1, DHODH, GHSR, APOF, PDZD9, KIR2DL1, LOC100505474, SNHG4, LOC284933, RLN3, SHCBP1L, SCTR,
NOP14, ACOD1, IRF8, AP3B1, RFC3, PRSS58, GINS3, AFG3L1P, ZC3H4, KCNH4, LOC339568, EDDM3A, EDRF1, LOC100507443, MTMR1, LOC285627, S100Z, DDX19A, OPN5, MIXL1, CTU2, ATF7, CNOT1, ACYP2, RNF144B,
LOC255654, LOC340074, ADGRF3, FABP2, MMP27, FLJ32154, E2F4, CEMP1, ACER1, LOC100652911, SLC7A6, GPHB5, FCRL1, ALDH5A1, DCLK3, RPS27A, LOC100506470, NUDT21, ADARB2-AS1, TTTY11, RALGPS2, SMAD1, HNRNPR, SYNCRIP, CHAT,
DNAH10, PRDM15, ZC3H18, VAMP1, OR2B2, HRK, UBXN11, TNFRSF10A-DT, LINC00486, IGKV4-1, TAS2R41, KLRC4, DAO, ZC3H12B, LOC100505851, MTHFSD, C11orf42, MIR600HG, GSC2, PLA2G2F, SOX21, DYNLT2, NLRP14, LOC100506274, LOC100506172,
SRY, PHYHD1, PRDM8, LRRC18, ISG20L2, TERF2, ANKRD60, PIF1, CSNK1G2-AS1, LOC100505716, MORC2-AS1, PMF1, GPATCH4, MGC34800, ANKRD36BP2, KRTAP7-1, LIN54, CTCF, LRRC55, ANP32E, OGG1, ANAPC7, TSLIG1, CLRN1, FPR2,
ZCCHC13, KLRA1P, VRK1, TCL1A, UBAP2L, LOC100507616, TCL1B, AFMID, MIR17HG, BMP3, TCERG1, PLK4, KRTAP8-1, SEPTIN12, AQP8, FMO6P, FBXO31, UBQLN3, TNFSF8, ZBTB24, RACGAP1P1, CD84, CHIA, ACTL7A, PDX1,
SNHG5, ASMT, CFAP97D1, DNASE1L2, SCGB3A2, TKTL2, TRA2B, DCST1, SHLD1, RUBCNL, SLAMF6, LOC100505718, LYAR, FSCB, LINC00330, SMIM14, LOC100507006, CHRM5, RBM17, SERHL2, MRPL16, CIMAP1A, EXOSC7, PRKAR2B, NRIP2,
GHRLOS, OR2S2, ACSBG2, VWA5B1, ACY3, MASP2, LINC00427, NKAIN3, OR2J2, NPAP1, CHAMP1, FGF16, NOL9, F11, DCAF1, FCRL2, THRSP, KLF15, PRKCG, DESI2, NUP160, LCN8, G6PC1, RNGTT, USP49,
EML6, GRK1, FADS3, CCDC12, SRSF1, CPNE5, GMEB1, GJA10, LYPD4, KBTBD8, DNAJB7, BTN1A1, IMPG2, CLDN17, C3orf22, BACH2, DRC3, ATOH7, BEND3, ARL11, FCRL3, STKLD1, FRMD7, RBM15, RFPL3,
CFAP65, DUT, TMEM213, COL27A1, UBTF, CD79B, LOC100506473, SLIT2-IT1, CCDC54, ZNF101, ATP4A, RXFP2, GAR1, RNASE11, CXCR5, SAA3P, C1orf87, RPL11, GPR101, CHTF8, RBL1, USP10, ALLC, EXOG, PCDHA6,
TAF1A, LINC00466, PARP1, ANP32A, PPP2R3B, PDPR, CENPN, LINC00305, CFAP73, EMC8, HTR5A, KHDC4, ANP32CP, NFATC1, TLR10, CARD11, POLR3K, FAM217A, C9orf57, TAAR2, DDX51, STRBP, RMI1, LOC285593, URB2,
CAPN10, PIRT, TERT, LSM10, RITA1, CARTPT, SRSF10, CAPSL, BIK, C1D, U2AF2, GRID2, RTN4IP1, NIP7, CD52, ACTR8, TEX26-AS1, GFRA4, TRDV3, MPHOSPH6, CHAD, LSM6, MTNR1A, SPATA31D1, DRD5,
TBX10, FAM47B, SLC16A11, ANP32D, HNRNPCL1, GEN1, MCM5, AIPL1, KIAA0040, PDZRN4, SETDB1, GRAP, ELL3, LOC400958, DAOA-AS1, NLRP7, SPATA45, ABI1, LSM7, KLHDC4, SERPINA2, HEXA-AS1, TRAV12-3, SRSF2, LOC151484,
LOC100287015, TAGAP, GGA2, SF3B3, MYO3A, TAF15, ATG4B, ABI3, PLG, TBC1D1, LOC100128176, COX4I1, TRPV3, EXD1, TEX13A, BEND4, INCENP, PYY, SPIB, NAPSB, RGS8, C1orf220, DHX9, CCDC69, TMEM131L,
GPLD1, SLC6A11, MRTO4, WDR4, RPUSD2, LOC100505549, N4BP3, ZNF296, MYH11, API5, DDX18, STOML3, P2RX6, IGLV3-19, IDO2, PRPF38A, CELA3B, IPO5, REXO4, FSAF1, GNA13, P2RX2, LOC284578, STAP1, NLRP9,
HCFC1, GUCA2B, PLCH2, PAX4, SIT1, CLASRP, CD79A, ANKAR, BCAS4, SAAL1, PCARE, METAP2, RRP7A, SLC7A6OS, AICDA, ZNF407, PRDM10, FMO1, ACADM, EHMT1, PIK3CD-AS1, ADAT3, ADAM2, CC2D2B, IGLV9-49,
OGFOD1, TACC3, BCL7A, POU2F1, FAM76A, TGS1, RPL14, IL22RA2, CCDC66, DAXX, PLIN1, SPRING1, HCRT, NUP210L, HLA-DOB, GTSF1L, CCNA2, IGLV6-57, PDE4A, EQTN, GPR18, PPIH, NEIL1, AKAIN1, IGLV4-60,
WDR77, TRAV17, DNA2, RANBP3L, NREP, TAF5L, ELK4, SLBP, TRAJ41, PRELID3A, DEFA6, C9orf40, RBMXL2, UBIAD1, NOB1, EYA3, FCRL5, TFDP3, AVPR2, NIBAN3, INS, DANCR, APOL5, CCKAR, TFAP4,
CCDC61, IGSF6, PEX5L-AS2, CDCA5, LOC338963, MED25, TCL6, GH2, SLC25A27, ADRB3, LRRK1, ETS1, TDRD6, SERBP1, MTPAP, MEFV, SNRPD1, UNC45B, HNRNPDL, RHBDD1, NFATC2IP, PLEKHA2, EMB, PLCL2, PRDM9,
RGCC, IBA57, CDC25A, MCM9, BTLA, CACYBP, WDR62, TLR9, FAM167A-AS1, SNX22, TMPRSS5, TRA2A, GCSAM, PRKY, PPP1R16B, TATDN2, PPY2P, RPL13, GPR6, PKHD1L1, MTREX, LIN9, GPRC6A, SAMD12, AA06,
CST9L, CLCNKB, SCAF4, MIR3682, NOP58, E2F8, BPESC1, CUX1, LY6G5B, LOC730236, TCF3, ADAM30, CST9, PRDM11, WTAP, PRRC2C, PIN1P1, PRR30, MCOLN2, FAM221B, SPMIP3, NAPSA, LOC401324, GABPA, PRB3,
EIF1AY, C10orf62, ISM2, S1PR2, DDX39A, OR5V1, LIG4, ICE2, NOAZFP, SMARCB1, MAGOHB, LOC400548, KARS1, SLC68A1, ZNF23, NUP133, E2F5, R3HCC1L, SYVN1, ALOX5, HEPACAM, C5AR2, TLR7, DTX1, KLHL6,
SCNN1D, NFATC3, CYP4A11, NUP93, ZRANB2, TAF1C, XCR1, MOV10L1, PNN, MCM6, WDR43, GPM6A, FKBP5, SNRPA, CT62, GLP2R, CPNE2, SETD6, NOL12, LOC100507670, MILR1, KMO, RAD17, CFAP46, PSMD7,
SNRNP70, MGC15705, POLE3, TULP1, NOLC1, USH2A, SERPINB9, H2BC14, OR2C3, PPP2R5C, CSRP3, NAF1, NDUFAF4, PSME3IP1, ZBTB2, TMEM207, LBR, MON1B, SAG, LOC100507201, TLR1, HPDL, IZUMO2, CD1C, PVRIG,
ESR2, TAS2R7, LOC100128751, METTL18, GDPD2, LOC340017, MTMR8, LINC01816, RERE, CHCHD4, RRP1B, CCDC88C, PI4K2B, LINC02693, TAMM41, ACTL7B, NLE1, GOT2, CCDC167, FAM181A-AS1, CRHBP, CDHR3, ZNF683, BUB1B, AFF2,
CENPM, GLRA2, MTA3, OR51M1, ZPBP2, RBM34, UIMC1, LOC100133461, KHSRP, SET, CRYBB2, FAM187B, MRPL44, PLK5, SH2D4B, OR5E1P, MAP3K19, DLG4, POLH, LIG1, RAB9BP1, CRYBA4, KHDC1, CFAP47

Low expression (228):
CLIP1, TOR1B, GPR107, POMGNT1, AKIP1, ARFGAP3, HEATR6, RSPH3, ETHE1, ATP9A, SELENOW, GOLM1, STAT3, MBOAT2, PTTG1IP, LAMP2, BRI3, CDIPT, ZBED8, EIF2AK4, WDR13, SPATA20, MAFF, TAX1BP1, FAM50A,
SCARB2, BARX2, RALB, GNS, PRXL2A, BMAL1, CSTB, HSPA1B, LRP11, WSB2, CAPNS1, WASL, SMUG1, ACADVL, PLOD3, ACOX1, WDR45, TRIM45, KIAA0232, RNF130, SOCS6, SMIM5, CTSB, CDK16, USP6,
LOC100130964, SLC9D1, KIF1B, CRTC3, ADIPOR1, LZTS2, RNPEP, MGST3, CYFIP1, YPEL5, RNF11, CD58, MSRB2, ZNF662, SLC31A2, SHISA4, BCAS3, PCYOX1, S100A1, ALS2, ANXA4, RAB2A, HAGH, RGS3, CRTAP,
ASL, NPDC1, GSK3B, GOLGB1, UBXN6, NBR1, ATP6AP2, RNF207, PSAP, NOL3, DYNC2I1, ENTPD6, RPN1, MINPP1, CALCOCO2, ITM2C, ACTN1, LMAN2L, TSPAN31, HS1BP3, SERAC1, DLG5, ZNF133, ATP6V1D, ADD1,
RHOC, VPS26B, CERK, DMXL2, DENND2B, DTX3L, TFG, AHRR, TMEM184B, SIL1, CDC42BPA, OPTN, LOC100506497, SLC22A5, JUN, HPCAL1, CEP170B, CD244, DKK2, SUB1, RNF24, PARP9, APMAP, FAM13C, HBP1,
HS3ST6, TSPAN4, PLPP5, ZMYND11, KDELR1, TUFT1, SLC26A10P, LAPTM4A, LOC100129550, SMIM29, RAB5B, CPEB4, IL17RD, AGAP1, TPD52L2, FAM234A, CD63, ZBTB4, ATP13A2, FAM161B, MAP4K4, POMT1, BLVRA, FTH1, FOXJ2,
AGAP3, PLEKHA3, VMP1, NEK7, RAB32, ARL2, ZSWIM6, MVB12A, CBY1, GATAD1, S100A10, HIBADH, BTBD3, BRD3, EXOC3-AS1, DNAJC1, TTYH3, MATCAP2, STK3, PIP5K1C, EXT2, GBP1P1, TNFAIP1, ETNK2, ARHGAP21,
GIPC1, TTC38, AGPAT3, DNAAF9, HNRNPLL, PRDX5, ITM2B, MOV10, S100A6, FZD10, SEPTIN8, LEPROT, TMEM59, RBP7, MPIG6B, ZNF74, SPPL2A, PPCS, UBE2W, MAN1B1, PDGFC, IQCE, BCL2L2, AVPI1, CANT1,
GOLGA2, CD151, TMED4, NPC1, B4GALT4, STX4, AHCYL1, UNC13B, C1QTNF6, ERLEC1, MTERF2, GRINA, TRAV5, CYB5R1, MGAT4B, WDR45B, GOLGA1, KIFBP, PTMS, STARD3NL, SKI, PXYLP1, SFXN3, HEXB, VPS37B,
PARP14, ZNRF1, TBC1D17
